GO term: positive regulation of DNA metabolic process
Species: Danio rerio
Database: Gene Ontology annotations
Description: Any process that activates or increases the frequency, rate or extent of the chemical reactions and pathways involving DNA.
Identifier: GO:0051054
Synonyms: positive regulation of DNA metabolism; up regulation of DNA metabolic process; up-regulation of DNA metabolic process; upregulation of DNA metabolic process
Parent terms: is a positive regulation of macromolecule metabolic process; is a regulation of DNA metabolic process
Regulates: positively regulates DNA metabolic process
Child terms with annotated genes: positive regulation of deoxyribonuclease activity (1); positive regulation of telomere maintenance (3); positive regulation of DNA repair (19); positive regulation of DNA replication (5); positive regulation of DNA recombination (10); positive regulation of mitochondrial DNA metabolic process (1)
Aspect: biological process
Evidence codes: IEA electronic annotation

Genes annotated directly (1):
- ino80 (INO80 complex ATPase subunit): involved in, IEA

Further genes annotated to more specific terms (29):
abraxas1, actl6a, actr2a, actr2b, atm, babam1, babam2, ctc1, dbf4b, e2f7, e2f8, fam168a, hdgfl2, hsf4, kmt5b, mrnip, pias4a, rnf168, rnf8, skp2, slf1, slx4, spire1a, spire2, ssbp1,
tnksb, tp53bp1, uimc1, wdr48b
